Set: vertebrate muscular system
Species: Homo sapiens
Database: Harmonizome dataset TISSUES Curated Tissue Protein Expression Evidence Scores
Set type: tissue
Association: protein-tissue associations by integrating evidence from manual literature curation
Measurement: association by literature curation

Genes (952):
AARS1, AATF, ABCA10, ABCC5, ABCF3, ACADSB, ACAN, ACO2, ACOT12, ACP1, ACTA1, ACTA2, ACTN2, ACTR1A, ACTR2, ADCY5, ADGRE5, ADHFE1, ADSL, AEBP1, AGER, AJAP1, AK1, AKAP13, AKT1S1,
ALB, ALDH2, ALKBH1, ALPK2, ALPL, AMOTL1, AMPD3, ANAPC15, ANGPTL3, ANK1, ANKRD1, ANKRD2, ANKRD23, ANO5, ANP32A, ANTXR2, ANXA2, ANXA3, AOAH, AP4B1, APCS, APOA1, APOA2, APOBEC1, APOBEC2,
APOBEC3G, APOC2, AQP7, ARG1, ARHGAP1, ARHGAP24, ARHGAP29, ARID4B, ARID5B, ARRDC2, ARSJ, ART1, ART3, ASB10, ASB12, ASB5, ATAD3B, ATF2, ATP1B4, ATP2A1, ATP2B1, ATP2B2, ATP2B4, ATP5F1C, ATP5MJ,
ATP5MK, ATP6V1G1, ATP6V1G2, ATP8A1, ATRAID, B4GALT2, BAD, BANK1, BAZ2B, BBS9, BCL2L2, BCL6, BCL7A, BCL7B, BCL7C, BEST1, BIN1, BKGD, BLVRA, BMP2K, BPIFA1, BPIFB1, BPNT1, BROX, BTN3A1,
BZW1, BZW2, C16orf89, C18orf32, C4BPB, C9orf78, CA3, CACNA1C, CACNA1S, CACNB1, CACNG1, CACYBP, CALM1, CALM2, CALM3, CALML6, CAMK2B, CAMK2D, CARD9, CASQ1, CASQ2, CAV3, CCDC28B, CCDC80, CCDC85B,
CCL7, CCL8, CCN4, CCN5, CCND3, CCR3, CCT7, CCT8, CD247, CD28, CD36, CD47, CD63, CD74, CD99L2, CDC123, CDCA2, CDH11, CDH15, CDK5RAP3, CECR2, CELF1, CELF2, CENPL, CERT1,
CFHR1, CFL2, CGRRF1, CHKB, CHMP2A, CHMP3, CHMP6, CHRNA10, CIART, CISD2, CLCN2, CLCN3, CLCN4, CLCN5, CLCN6, CLCN7, CLDN10, CLPP, CLPX, CLTCL1, CMBL, CMSS1, CMYA5, CNBP, CNMD,
CNOT1, CNST, COL19A1, COLQ, COPS2, COQ10A, COQ3, COQ8A, COX18, COX4I1, COX6B1, COX7A1, COX7C, CPB2, CR2, CRHR2, CRLF3, CRNN, CRTAC1, CRYAB, CSF2RA, CSRP3, CST3, CTC1, CTNNBL1,
CTSC, CTSF, CTSS, CUTC, CXCL13, CXCL16, CXCL6, CYB5D2, CYBRD1, CYP26B1, CYSTM1, DAG1, DBNDD2, DCAF5, DCAF8, DCLRE1C, DDOST, DDX24, DDX49, DENND1A, DEPDC1, DES, DFFA, DGKZ, DHRS4,
DHRS7, DIP2B, DKK1, DLC1, DMGDH, DNAJB11, DNAJC2, DNMBP, DNTTIP1, DOCK11, DOCK5, DOK4, DOK5, DPP7, DTNB, DUSP13B, DYNLT1, DYRK3, DYSF, ECH1, ECM1, EED, EFEMP1, EFEMP2, EHHADH,
EI24, EIF1AD, EIF3B, EIF3C, EIF3CL, EIF3J, EIF3K, EIF3M, EIF4A2, EIF6, ELAC1, ELOVL5, ENO3, ENTPD1, ERAP2, ESRRG, ETAA1, ETFA, ETFRF1, EXOC4, EYA4, FAAP20, FABP3, FAM13A, FAM50A,
FBP2, FBXO32, FBXO44, FCGR3A, FCHO2, FCRLB, FEM1A, FEM1C, FGG, FGGY, FHL1, FHL2, FHL3, FILIP1L, FKBP11, FKBP1B, FKBP3, FKBP7, FLII, FLNB, FLNC, FMO2, FNIP1, FNTA, FOXD4,
FOXF1, FOXO1, FOXO3, FRG1, FSD1, FSTL1, FUNDC2, FYCO1, GALNT16, GALNT5, GAMT, GAS2, GCN1, GCSH, GDF15, GGCT, GJA1, GJC2, GNAO1, GOSR2, GPBP1, GPR132, GPR162, GPSM1, GRB10,
GSTA4, GSTM4, GSTO2, GSTZ1, GYG1, H2AZ1, HACD1, HADH, HADHB, HAUS1, HAUS3, HAX1, HBB, HDHD2, HDLBP, HELQ, HESX1, HEXIM1, HEXIM2, HHATL, HINFP, HJV, HK2, HLA-DRB4, HMGCL,
HNRNPC, HNRNPL, HOMER1, HOXB5, HOXC6, HOXC9, HRC, HSPB1, HSPB6, HSPG2, HTATIP2, HTN1, HTN3, HYAL2, ICA1, IDH3B, IDI2, IFIT1, IFRD2, IGFBP4, IGFBP5, IGFBP6, IGFN1, IKZF5, IL6ST,
ING3, INMT, INO80C, IRS1, ITGA7, ITGB1, ITGB1BP2, ITGB2, ITGB3, ITGB6, ITM2C, JSRP1, KALRN, KCNA3, KCNA4, KCNA7, KCNIP2, KCNJ12, KCNMA1, KCNMB1, KCNN2, KCNN4, KCTD10, KCTD20, KDELR3,
KHSRP, KLHL41, KTN1, KYNU, LAG3, LAMC2, LARP6, LCMT1, LCOR, LDB3, LEPROT, LILRB5, LIN7C, LLPH, LMAN2, LMOD2, LMOD3, LRFN3, LRRFIP2, LSMEM1, MAFF, MAGED2, MALL, MAMSTR, MAP2K6,
MAP2K7, MAP3K4, MAP4K3, MAP7D3, MAPK12, MAPK6, MARCO, MB, MBTD1, MCCC1, MCFD2, MCL1, MCM3, MCTS1, MDM2, MECP2, MEDAG, MEF2A, MEF2C, MEF2D, MEI1, MEMO1, MESD, MFAP5, MID1IP1,
MIER1, MIF4GD, MIPOL1, MIR1273D, MKLN1, MLF1, MLLT3, MMADHC, MMP1, MMP13, MMP19, MMP3, MMP9, MPC1, MPHOSPH6, MRPL20, MRPL28, MRPL37, MRPL46, MRPL49, MRPS7, MRRF, MS4A6A, MSS51, MSTN,
MTFMT, MTMR6, MUSTN1, MYBPC1, MYBPC2, MYBPH, MYF5, MYF6, MYH1, MYH13, MYH2, MYH3, MYH4, MYH7, MYH8, MYL1, MYL12A, MYL2, MYL3, MYL4, MYL6B, MYLK2, MYLK3, MYO10, MYO18B,
MYOD1, MYOG, MYOM1, MYOM2, MYOM3, MYOT, MYOZ2, MYPN, NACA, NACA3P, NAE1, NARF, NBL1, NBN, NCAM1, NCF1, NCF1C, NCK1, NCOA1, NDUFA5, NDUFA6, NDUFA9, NEBL, NECAB3, NEDD8,
NEU3, NEURL2, NEUROD1, NFATC3, NFATC4, NFIA, NFU1, NFYC, NGDN, NGEF, NGRN, NIFK, NMD3, NMNAT1, NNT, NOS1, NOS2, NPEPPS, NPTX1, NR1D1, NR1H2, NR2C2AP, NR3C1, NR4A1, NR4A3,
NRAP, NRAS, NRP1, NSA2, NSMCE2, NSMCE3, NSUN5P2, NTRK1, NUDT6, OBSCN, OLR1, ORM2, P2RX1, P2RX6, P3H2, P4HA3, P4HB, PALMD, PALS1, PAMR1, PANK1, PANK3, PAPLN, PARP8, PARVB,
PATL1, PCBP2, PCGF5, PCMTD1, PCNA, PCOLCE2, PDCD6IP, PDE11A, PDE3A, PDE4DIP, PDE5A, PDE7A, PDHX, PDLIM3, PDZD11, PEAK1, PEX6, PFKFB3, PGM1, PHF10, PHKG1, PHTF2, PIK3AP1, PIK3R1, PISD,
PKD1L1-AS1, PKIA, PKM, PKN1, PLA2G2A, PLA2G4C, PLD1, PLEKHA7, PLGLB1, PLGLB2, PLXNA1, PLXNA2, PLXNA3, PMM1, PNOC, POLR1F, POLR1H, POLR2C, POLR3GL, POM121, POM121C, POPDC3, POU5F1, POU6F1, PPA2,
PPARGC1A, PPDPFL, PPM1G, PPP1CA, PPP1CB, PPP1CC, PPP1R14A, PPP1R18, PPP1R1C, PPP1R3A, PPP1R8, PPP2CA, PPP2R3C, PRADC1, PRDM8, PREX2, PRG4, PRKAA2, PRKAG3, PRKN, PRMT2, PRPF40A, PRPS2, PRRC1, PRRT3,
PRSS36, PSMA6, PSMB5, PSMC5, PSMD2, PSME4, PSMG2, PTGS2, PTK2, PTP4A3, PTPN21, PTPRC, PTPRU, PUM3, PWP1, PXDN, QSOX1, RAB1B, RAB34, RABGGTB, RAD52, RADX, RAP1B, RAPH1, RASIP1,
RB1CC1, RBM14, RBM4, RBM8A, RBMX, RBMXL1, RCAN3, RDH11, REXO2, RGS1, RGS12, RHBDF2, RILP, RILPL1, RIPK2, RMC1, RNF114, RNF13, RNF144B, RNF166, RNF41, RORC, RPL36AL, RPL3L, RPL4,
RPP30, RPP38, RPS20, RPS6KA3, RPS6KA4, RRAD, RTN4, RYR1, RYR2, RYR3, S100A4, S100A8, SCAMP5, SCARB1, SCHIP1, SCN1B, SCN4A, SCN7A, SCYL2, SDHC, SDHD, SEC11A, SEH1L, SELENBP1, SELENOW,
SERPINA1, SERPINB3, SERPINB4, SERPINB6, SF3B3, SFPQ, SFRP4, SGCA, SGCB, SGCD, SGCZ, SGF29, SH3BGR, SH3D19, SH3GLB1, SH3GLB2, SHC1, SHISA4, SHOX, SIKE1, SLAMF7, SLC12A9, SLC14A1, SLC15A3, SLC16A12,
SLC19A2, SLC22A20P, SLC24A3, SLC25A25, SLC25A26, SLC25A3, SLC2A3, SLC2A4RG, SLC31A1, SLC36A4, SLC41A1, SLC44A1, SLC4A4, SLC4A7, SLC66A3, SLC7A2, SLFN11, SLIRP, SLN, SMIM20, SMN1, SMN2, SMPDL3A, SMPX, SMTN,
SMYD1, SNAP25, SNRPA1, SNTB1, SOCS3, SON, SORBS1, SP7, SPDL1, SPECC1L, SPG21, SPPL2A, SPRR3, SPTB, SPTBN1, SRL, SRPK3, SS18, SS18L1, SSB, SSPN, SSU72, SSX1, SSX2, SSX2B,
SSX3, STAC3, STAT5A, STC1, STC2, STOML2, STRBP, STX4, SUCLG1, SYNE1, SYNE3, SYNM, SYNPO, SYNPO2, SYPL2, SYTL3, TACC1, TACC2, TAFAZZIN, TAP2, TATDN1, TBC1D10A, TBX1, TCAP, TCEA3,
TCEAL4, TCF12, TCTN1, TCTN2, TENT2, TENT5A, TEX2, TGIF1, TGM3, TGS1, THBS4, THRSP, TIMD4, TIMM17A, TIMM44, TIMP1, TIMP2, TJP2, TLN2, TM6SF1, TM9SF3, TMED10, TMEM101, TMEM119, TMEM150A,
TMEM156, TMEM187, TMEM230, TMEM52, TMEM91, TMOD4, TMX3, TNKS2, TNMD, TNNC1, TNNC2, TNNI1, TNNI2, TNNI3, TNNT1, TNNT2, TNNT3, TP53BP1, TP63, TPD52L1, TPI1, TPM3, TPM4, TPR, TRAPPC3,
TRDN, TREM1, TRIM5, TRIM55, TRIM62, TRIM63, TRIM7, TSPAN31, TTN, TUBA8, TUT7, TVP23B, TXLNA, TXLNB, TXN2, UBA6, UBE2D1, UBE4B, UBFD1, UBR7, UBXN11, UCK2, UCP2, UCP3, UGP2,
UNC13D, UROD, USB1, USE1, USO1, USP45, USP6, UTP11, VAMP1, VCAN, VDAC1, VEGFB, VGLL2, VIM, VIT, VLDLR, VNN2, VOPP1, VPS37A, VTA1, WDR81, XIRP1, XIRP2, XPO4, XPO5,
XYLT2, YAF2, YIPF1, YIPF2, YIPF7, YTHDF3, YWHAG, ZBED8, ZC3H7A, ZCCHC2, ZFP28, ZFYVE19, ZFYVE28, ZNF106, ZNF114, ZNF12, ZNF185, ZNF211, ZNF221, ZNF385B, ZNF429, ZNF471, ZNF581, ZNF628, ZNF695,
ZNF770, ZNF773
